Organism: Rattus norvegicus
Source: miEAA, GO Annotations indirect mature

microRNAs (14):
rno-miR-499-5p rno-miR-24-3p rno-miR-292-5p rno-miR-135b-5p rno-miR-29c-3p rno-miR-29a-3p rno-miR-9a-5p rno-miR-34a-5p rno-miR-30e-5p rno-miR-298-5p rno-miR-29b-3p rno-miR-34a-3p rno-miR-497-5p rno-miR-30a-5p

microRNA set: calcium-ion regulated exocytosis (GO:0017156)
